Organism: Sus scrofa
Source: Gene Ontology annotations
Aspect: biological process
Evidence codes: IEA electronic annotation

Genes annotated directly: involved in, IEA (42):
- CHRNG (cholinergic receptor nicotinic gamma subunit)
- GRIK3 (glutamate ionotropic receptor kainate type subunit 3)
- GLRA1 (glycine receptor alpha 1)
- GABRA4 (gamma-aminobutyric acid type A receptor subunit alpha4)
- CHRNB1 (cholinergic receptor nicotinic beta 1 subunit)
- GABRG3 (gamma-aminobutyric acid type A receptor subunit gamma3)
- GABRE (gamma-aminobutyric acid type A receptor subunit epsilon)
- RGS7BP (regulator of G protein signaling 7 binding protein)
- GRIN3B (glutamate ionotropic receptor NMDA type subunit 3B)
- KCNK1 (potassium two pore domain channel subfamily K member 1)
- CHRNA9 (cholinergic receptor nicotinic alpha 9 subunit)
- GLRA2 (glycine receptor alpha 2)
- CHRNA7 (cholinergic receptor nicotinic alpha 7 subunit)
- GABRA3 (gamma-aminobutyric acid type A receptor subunit alpha3)
- GRIN3A (glutamate ionotropic receptor NMDA type subunit 3A)
- GRIA3 (glutamate ionotropic receptor AMPA type subunit 3)
- GRIK2 (glutamate ionotropic receptor kainate type subunit 2)
- GABRG1 (gamma-aminobutyric acid type A receptor subunit gamma1)
- GRID2 (glutamate ionotropic receptor delta type subunit 2)
- GABRA6 (gamma-aminobutyric acid type A receptor subunit alpha6)
- GABRA1 (gamma-aminobutyric acid type A receptor subunit alpha1)
- GABRG2 (gamma-aminobutyric acid type A receptor subunit gamma2)
- CHRNA5 (cholinergic receptor nicotinic alpha 5 subunit)
- GRIA1 (glutamate ionotropic receptor AMPA type subunit 1)
- GABRA5 (gamma-aminobutyric acid type A receptor subunit alpha5)
- LOC100512810 (acetylcholine receptor subunit epsilon)
- GRM5 (glutamate metabotropic receptor 5)
- GRM1 (glutamate metabotropic receptor 1)
- KCND2 (potassium voltage-gated channel subfamily D member 2)
- CHRNB2 (cholinergic receptor nicotinic beta 2 subunit)
- CHRNA10 (cholinergic receptor nicotinic alpha 10 subunit)
- CHRNA2 (cholinergic receptor nicotinic alpha 2 subunit)
- CHRND (cholinergic receptor nicotinic delta subunit)
- GRIK5 (glutamate ionotropic receptor kainate type subunit 5)
- CHRNB3 (cholinergic receptor nicotinic beta 3 subunit)
- CHRNA4 (cholinergic receptor nicotinic alpha 4 subunit)
- CHRNA6 (cholinergic receptor nicotinic alpha 6 subunit)
- HCN1 (hyperpolarization activated cyclic nucleotide gated potassium channel 1)
- CHRNA1 (cholinergic receptor nicotinic alpha 1 subunit)
- CHRNA3 (cholinergic receptor nicotinic alpha 3 subunit)
- GRIA4 (glutamate ionotropic receptor AMPA type subunit 4)
- GRID1 (glutamate ionotropic receptor delta type subunit 1)

Further genes annotated to more specific terms (21):
- BEGAIN (brain enriched guanylate kinase associated)
- GABRB3 (gamma-aminobutyric acid type A receptor subunit beta3)
- GLRA3 (glycine receptor alpha 3)
- GLRB (glycine receptor beta)
- GRIN2A (glutamate ionotropic receptor NMDA type subunit 2A)
- GRIN2B (glutamate ionotropic receptor NMDA type subunit 2B)
- GRIN2C (glutamate ionotropic receptor NMDA type subunit 2C)
- GRIN2D (glutamate ionotropic receptor NMDA type subunit 2D)
- INSYN1 (inhibitory synaptic factor 1)
- LOC100525376 (glycine receptor subunit alpha-4)
- LRRK2 (leucine rich repeat kinase 2)
- MPP2 (MAGUK p55 scaffold protein 2)
- NPAS4 (neuronal PAS domain protein 4)
- NPFF (neuropeptide FF-amide peptide precursor)
- P2RX1 (purinergic receptor P2X 1)
- P2RX2 (purinergic receptor P2X 2)
- P2RX3 (purinergic receptor P2X 3)
- P2RX4 (purinergic receptor P2X 4)
- P2RX5 (purinergic receptor P2X 5)
- P2RX6 (purinergic receptor P2X 6)
- P2RX7 (purinergic receptor P2X 7)

GO term: regulation of postsynaptic membrane potential
Any process that modulates the potential difference across a post-synaptic membrane.
Identifier: GO:0060078
Synonyms: regulation of post-synaptic membrane potential
Parent terms: is a regulation of membrane potential
Child terms with annotated genes: excitatory postsynaptic potential (37); inhibitory postsynaptic potential (2)
